# granulomatous disease, chronic, autosomal recessive, cytochrome b-positive, type 3

Organism: Homo sapiens
Source: GenCC gene-disease validity submissions

Genes (1):
- NCF4 (neutrophil cytosolic factor 4): strong (autosomal recessive, Labcorp Genetics (formerly Invitae)) PMID:16880254 PMID:19692703; strong (autosomal recessive, PanelApp Australia) PMID:16880254 PMID:19692703

Identifier: MONDO:0013507
